# tRNA-specific adenosine deaminase activity

Organism: Schizosaccharomyces pombe
Source: Gene Ontology annotations
Aspect: molecular function
Evidence codes: IEA electronic annotation

Catalysis of the reaction: adenosine + H2O = inosine + NH4+, in a tRNA molecule.

Genes annotated directly (2):
- tad2 (tRNA specific adenosine-34 deaminase subunit Tad2): enables, IEA
- tad1 (tRNA specific adenosine deaminase): enables, IEA

Identifier: GO:0008251
Synonyms: tRNA-adenosine deaminase activity
Parent terms: is a adenosine deaminase activity; is a catalytic activity, acting on a tRNA
Child terms with annotated genes: tRNA-specific adenosine-37 deaminase activity (1); tRNA-specific adenosine-34 deaminase activity (1)
